Factor: LMO1 (LIM domain only 1) (part 1 of 4)
Species: Homo sapiens
Database: GTRD 20.06
Method: at least one ChIP-seq meta-cluster of the factor in the promoter, -1000 to +100 bp from the transcription start site

Bound genes (12688):
E2F4 PHC1 CDK5RAP2 SH2D3C VPS9D1 NUBPL SPHK2 COPG1 ULK4 AC083880.1 TBCD BARHL2 NAA60 SYT11 RPS5 BLOC1S2 ARHGAP31-AS1 RBM7 FANCM RASSF1 ANKRD13C ETFBKMT AMFR CDH13-AS2 GSTM4
SAXO1 HNRNPA3 ZNF280D FRRS1 KIDINS220 ALG5 THAP7 AC138028.4 BABAM1 SKA1 ENTPD1-AS1 AC104365.3 EXOC7 SYN3 SNHG33 GSTM3 MED31 ENSG00000272931 CD320 CEP170 KAT6B IRS1 ENSG00000230832 CDK11B CCDC163
HADHA DYM-AS1 SEC16A SEC61A2 ENSG00000255663 MRPL1 ZNF892 CST7 OTUD6B SMYD5 DRC4 HCFC2 ENSG00000279646 SMTN KCTD19 YRDC FXR2 LOC100422399 PITPNM3 LOC105372480 RPS3 ACAP2 HSD17B14 POLR2H ARHGEF11
AC133550.3 ETF1 ID4 RNF32 ING4 SYDE2 CCDC33 CZIB-DT MFAP4 PLEKHB1 ITGAL WDR62 BCDIN3D-AS1 IPO9-AS1 TYW5 AL356488.2 CENPW IER3 VKORC1L1 CCDC183 HS6ST1 THY1 LRGUK PXDN NAE1
RNF10 FBXO5 UGDH PPP1R7 ZNF594-DT ENSG00000254929 GNG5 UBE2H MIR3936HG TRAM2-AS1 MAP3K12 DPAGT1 CRYBB2P1 LINC02273 PCMTD2 HDLBP TRMT6 SZRD1 CCZ1B TAF5 SEC31B EXOC4 CCDC146 VASH1 CUL4B
ZNF439 SORBS2 KEAP1 ENSG00000277269 TROAP DENND5B-AS1 Z97198.1 HSF2BP KITLG TMEM44 ENSG00000232504 AC010761.2 CDK19 PRR14L CLEC12A SUCLG1 SPNS2 ENSG00000063587 RNU4ATAC ENSG00000260281 PDK1 BOLA3-DT NUDT2 EIF2B4 PDE7A
DNAJC13 FBXL20 RNU5D-1 HSPBAP1 ARSA PDXDC2P RAP2B RPS10-NUDT3 FAM241B RNU2-2 DIP2A RDM1 ENSG00000268364 EMC1-AS1 SNAP47 EPN2-AS1 H3C1 ENSG00000237298 TARS1 CTSV SLC35A4 ENSG00000223799 WARS2-AS1 AC023906.3 SVIP
GTF2H5 HLA-C OGG1 SCYL1 ABHD2 KTN1 PRKCSH UBE2J2 THAP6 RPAP2 BTBD10 SUGT1P4-STRA6LP-CCDC180 MSI2 H2BC8 RNF215 H2BC11 LOC105370645 SWI5 METTL27 SIGIRR HSPE1-MOB4 TANC1 ADGRA2 SLC22A14 NKAP
DCPS MCRIP1 AC100835.1 SUPT16H SLC75A1 CNOT1 ARFGAP1 DDX19A-DT LINC00426 CFAP251 SPTSSA IFT172 BRCA2 SHOC2 TMEM14B-DT ERCC8 ZNF426 DTNB ERBIN DDX25 OSTF1 AC026202.2 ENSG00000232298 CDH17 RPL15
IBTK USP19 AURKAIP1 ENSG00000223478 RABGAP1L-DT C1orf21 TOLLIP-DT PPCDC SLC25A21 ARID3A MRM3 CHGA ZNF321P PTGES3L MXRA8 AIDA CCDC25 RNASEL COQ10A ICAM3 AC092807.3 STK11IP MRPL11 TFIP11 LRBA
AL359232.1 LINC02482 YTHDF3 ADAM23 ENSG00000246095 CNBP ST3GAL5 SMIM10L2A CCDC171 NFE2 MIR4487 DSN1 KHDC4 CLN6 PRMT5 MYD88 ZFP69 MTCO3P12 SERBP1 ENSG00000228015 MOSMO AC137630.3 BBS10 FXR1 MOB3A
FOXN3-AS1 LINC03014 SETD5 CLIP3 RAB8A KIF4A IFNAR2-IL10RB AC008799.2 PEPD MRPS6 ENTR1 UQCRQ MPPE1 UBA6 ENSG00000224436 AC053503.5 RETNLB TIMM23 SYCE2 ENSG00000230658 TMEM256 AC026691.1 TDRKH-AS1 SOX11 KBTBD6-DT
ALG6 LRR1 ENSG00000248092 CLBA1 AL161785.3 AL512604.3 FSIP1 PNPT1 RAB27A ANKRD54 MRO KANSL2 CCT6P1 UBE2D4 ANXA7 AC012485.1 NAT1 RAB7A ARHGAP12 HERPUD2 ARPC5L H2BC17 ENSG00000266202 ENSG00000213160 AC021188.1
PELI3 ENSG00000260806 COPB2 MZT2B TMEM167B B4GALT3 EBAG9 ENSG00000202344 REL-DT CIMAP3 PIGL PTTG1IP KRABD4 ENSG00000272916 PLOD1 RAB14 CPEB4 ENSG00000272647 ENSG00000273049 TAF10 ENDOD1 NELFE SCAANT1 SPNS3 C2CD2
ZFYVE21 REEP6 TLCD3A AP1B1 CCDC32 RBMX2 GINS2 NEIL1 ENSG00000238058 AP1S2 GKAP1 PTCD1 ACTR3C RASSF2 KLHL22 SNRPF ADCY7 CDH4-AS2 LDB1 AC016687.2 TFPI GDAP1 GGT1 SMAD5 ENSG00000274922
PGAP2 RIT1 TPST2 AL023693.1 UBE2V2 GTSE1 SRFBP1 PSME2 OAZ2 DPY19L3 DLG4 LRRC14 H2AC7 MIR4727 EZH1 MAT2B SLC22A23 DNAJC27 CRBN CASP8 ENSG00000267174 PCNX1 SUMO2 AC118553.1 FASTKD3
ENSG00000229862 ATP5PO POLR3GL FKBP1A LINC02731 ULK3 EIPR1 MRPL46 HDAC2 CRKL NECTIN2 HDHD5 IARS1 SYNPO2L LTBP4 ZNF587B CADM2 BKGD ATXN7 ZBTB39 AC254633.1 RPL7 IGHV3-64 TMEM35B ENSG00000227028
TSGA10 PLPPR2 ENSG00000267179 ZBBX ENSG00000276706 WDR54 CRTC3-AS1 ENPP2 MOCS2 ITM2B BMS1P4-AGAP5 MIR5093 AC004908.2 SV2A GOLGA7 NOPCHAP1 KICS2 UBE2I NHLRC2 LIN7B SPRY1 SACM1L CSDE1 ZBTB18 BRME1
SLC35B1 RAB30-DT UBE2K AC010325.2 GPR160 SSR3 NT5DC2 NFE2L1-DT ENSG00000260742 EPHB6 ATP6V1B2 ENSG00000273154 UFC1 AC138466.1 NDUFA7 SLC66A1 RPS27 N4BP2 ZNF280C CACNA1D NDUFS2 HASPIN PACRG ELK3 EXTL3
ANKRD31 FBXW7 RAB40B VPS51 NUP93 B3GNT4 ENSG00000261575 RIC8B MIR1225 TCF7L2 TMEM161A ZNF555 DUSP16 SLC7A5 RNF14 FGFR1 SLC26A2 SRCIN1 BTBD2 GALNT10 PIK3R4 METAP1D AC092143.2 ZCCHC9 SNRPN
TOB2 COQ5 DDX4 METTL25B ATG12 SMYD4 NRBF2 SRA1 KLHDC4 RNU6-1 CLSTN3 SH2D7 ACTL6A MAPKBP1 UQCR10 HAUS8 SARDH GALNT3 EMG1 GLT8D2 AL160408.2 ENSG00000230138 DHX40 BIRC6 BRCA1
TREML4 KBTBD7 IDH2 FSAF1 CCDC198 ENSG00000184220 CDC7 KBTBD8 COA4 KANK2 STYX AL354813.1 MBOAT2 LOC390332 RAD52 SREBF2 USP16 GK5 ENSG00000215878 ENSG00000279369 HFE HOMER1 XPNPEP1 AC010761.6 EGLN2
ZBED11 PNN NFIX UQCRC1 ENSG00000272657 ZC3H15 CROT PAAF1 ENSG00000233529 MAP2K4 PRPSAP2 CCDC12 ERCC6L2 GGCX PLCD3 MPDU1 MED15 LTV1 SEMA5B PSMD14-DT HSPA14 MED29 NUDT3 ITGA3 CROCC
SYT3 CTBS SLC35C1 MVB12A AC008443.3 AC017104.3 PTGES2 ZFP14 FBXO8 LPGAT1-AS1 EDEM2 MT-TW SAP18 SDAD1 PPP2R2B GTF2A1-AS1 CT66 ENSG00000263963 GRHL3 NPW IFT74 ADI1 TLE6 EMP1 GPC1-AS1
RNU6-1262P ADPRS PDAP1 PPM1N RDH10-AS1 RHOA DPH3 TSSC4 LRP5L CAND1 SS18L2 PGLS-DT AC007731.3 DHDDS RABGGTA LUC7L ONECUT2 CASD1 AC104184.1 SRSF5 ELP2 TMCC1-DT RBM5 MIEF1 ABHD8
SPATA24 TEX264 SPRY4 LRP8 SNORD3J KHDC1 AXDND1 POLR2L PIAS1 EPM2AIP1 KRT5 ARAP2-AS1 MRM1 POLR1F DNAJB5-DT ENSG00000267280 LOC100128770 SULT1B1 CCAR2 ZNF747 CHD8 ZNF839 PRKCA INA HEY2-AS1
RHOF SUCLA2-AS1 CACUL1 PABIR1 GNA12 ENSG00000272994 NOXO1 FHIP2A CXXC1 RHOT2 TRAF1 MIX23 ENSG00000224467 MCCC2 RTF2 POLD3 STK4-DT KIFC2 H1-0 SERPINH1 TGOLN2 ISG20L2 HEG1 SYNRG VBP1
ICA1L SMAD2 RPS6 PDS5A DPYSL4 CDKL1 GTF3C6 RAB29 COL1A1 ATP1B1 ENSG00000277602 POU2F1 TYRO3 WDR74 NPRL2 IGFLR1 LTA4H HTRA2 AC004817.3 CEP68 RCHY1 ENSG00000280331 OGDHL RNA5S12 ENSG00000225720
ACER2 CCDC6 IP6K1 AC079305.3 NDST2 GAN ANKRD16 MARK4 COIL STUB1 RTN4RL1 ENSG00000250222 AZIN1 POLR3G RAET1E SDF2 OTUD6B-AS1 FAM111A-DT KIF6 SLC35E1 ARHGAP45 WIPF2 SPECC1L-ADORA2A AL672277.1 SLC9A6
PPIB KLHL21 ENSG00000278962 SGO1 AC011445.2 ENSG00000144455 ENSG00000244627 PRC1 SUCO TAB2 GARRE1 ADAMTS6 SIRT4 ULBP2 H1-2 SELENOS STAU2 BBX XBP1 TRBJ2-1 LINC03011 LOC124900246 DGCR10 ECE2 GBA2
PLA2G15 FBXO48 H4C16 CUX1 CATSPERG SCARB1 ATF7IP WASHC5 AL049780.2 ABHD4 VAPB RPS6KC1 PSPH CASP6 PEX12 SAR1B COPS9 KIF11 ADAR ZHX1-C8orf76 BCDIN3D DYRK3 PCIF1 MRPL54 SP4
HPS4 C1D GNL3 LYRM9 EIF3G AIRIM DLX4 AHDC1 TGFBR3L CXCR1 ZCWPW2 BCORL1 IFI27L2 SLC5A3 MGAT1 HNRNPD FES USP36 CFL1 MAPK9 PTGES3L-AARSD1 RRM2B DCTN6-DT SMAD3-AS1 CLPP
CECR3 ENSG00000274760 NIPAL2 FBRS MCAT USP43 FAM221B RETREG1 MAK16 NOL11 RNVU1-31 AC099524.1 MED11 MAP4 ZNF20 RN7SKP235 PER1 ENSG00000245059 VMA12 CNGA3 OGA MIATNB UBE3C SNORD15A ENSG00000271025
CDC20-DT LPCAT1 ALYREF G6PC3 ZSCAN30 ENSG00000266153 USP48 GIHCG ZNF530 AC027601.4 AC211433.2 PSMC6 VMP1 NEIL2 GOT1-DT HELZ2 BLTP3B-DT MIR7155 NDUFB1 DHX9 ZMAT4 DAZAP2 AC026770.1 ENSG00000258569 NDUFV2-AS1
ZNF26 SLC45A4 PHC2 NEMP1 LOC105370941 DTNBP1 CHCHD2P1 GTPBP2 DHX57 JPT1 PRPF4 ARL8B FAH SEC31A CCDC28A MCM4 CNNM4 ENSG00000236790 SRC ZGRF1 AP003419.2 GPN2 TMEM8B TAP1 RPS19
PPTC7 CTNNA2 DYNC2I2 KANK1 CPEB1-AS1 ENSG00000275919 ARMC1 LINC00173 IGHVII-60-1 BMP7 BCL3 ENSG00000275645 ANKH AL160313.1 MORN4 FBXW2 IQGAP2 RPL32P3 CPXM1 ADAM22 RRM1 LOC124906712 PHF23 GTF3C3 MRPL48
RHCE CHRNA5 ADCY9 ASTE1 SHMT1 PAICS C19orf47 EEF1B2 RNPC3-DT TRMT61A ENSG00000281873 SUGP2 ENSG00000272888 OXSM KCTD20 C11orf24 FN3K NAGK POLR2M RGS17 WDR6 POLR3F MTRF1 CC2D1A CTSD
DDX31 CHD4 CYS1 ZNF566 SNHG19 SNORA50C PRR29 CA8 ENSG00000230955 AP002383.2 EPOR TP53TG1 TAF1B HOTAIRM1 EPS8L1 SDCCAG8 DCAF13 SPATA4 CD40LG ZNF778 HHLA1 MCM3AP ZNF106 ETV5 RPS17
ZNF518A PLEKHF2 ADCK5 TMEM218 EIF2D NCEH1 FOXRED2 ZNF337-AS1 RPL7A MPI ZRANB3 TRA2A CTPS1 LCMT1-AS1 PYCR2 SMARCC1 HBEGF VPS13A PPEF1 ENSG00000233396 LOC388282 TRAT1 TANGO6 CSTF2 LINC00856
RNA5SP243 MPHOSPH6 BBIP1 TUT7 ZNF252P-AS1 ENSG00000228801 PARN ANKZF1 NKAPD1 ENSG00000234494 CYB5D2 ZW10 FAM222A-AS1 ENSG00000275015 AC099063.1 LRPPRC TBX6 AC130343.2 PDRG1 Z93241.1 UBXN8 EIF3B ENSG00000279140 ENSG00000156273 CNGA4
ELP6 ZFP36 SRRM2 RAB2A MYO1B ENSG00000228340 CCT4 ITGAV RN7SKP192 HEMGN ENSG00000198948 LIPT1 WDR48 DISP2 ZNF160 MTSS2 AC018521.4 SPTBN1 ENSG00000271361 KCNK17 GNB1L ENSG00000272662 TXLNB CTXN1 ENSG00000262660
SCLY STAC2 LYRM7 INTS1 STK4 AL137802.2 TSPOAP1-AS1 C8orf76 ENKD1 DBIL5P GPATCH2L LOC124900275 MIR548H5 FNBP1 TGFA SUPT3H SAMSN1-AS1 MC1R KIF20B MFN1 TTL ENSG00000267002 FAM193B RSPH3 CNOT12
EPSTI1 SREK1IP1 H3-3B HECTD2 LRP1 METAP1 ENSG00000124593 MAN2C1 MRTO4 MIR4729 ARID5B FDFT1 FER1L6-AS1 PET100 TUBGCP5 ENSG00000264300 TFPT AGTR1 RASSF7 AC079988.1 NUP42 MRPL20 MED7 ATRX PIM1
CTSC CASC3 GPR176 PTOV1 L3MBTL1 LOC105376350 STPG1 CDCA5 CWF19L1 LINC02762 AGPAT5 LGMN A1BG-AS1 FBXW11 KMT5A MLST8 ZNF407-AS1 MOCS1 ZNF251 ENSG00000260285 ZNF252P FERMT2 MTERF3 ENSG00000272410 ENSG00000236021
TSTD3 KLHL35 MTERF1 RILPL2 GRHL1 DTWD1 ENSG00000282995 HIVEP3 DNAJB5 ENC1 TUBGCP6 LINC01600 CRAT ACTN3 TMEM102 CEP192 SVBP TBC1D16 ENSG00000242444 KIAA0319L MMUT PTBP1 TBC1D4 RNF24 ZNF37A
RABGEF1 DBP SNU13 CNDP2 CHMP1A NPAT BDP1 CENPO NRBP2 AL137009.1 RBP5 ENSG00000278863 TSR2 VPS53 ENSG00000231188 STK38 ATG4A BTLA CC2D1B SNHG16 ODAD1 EID1 CCDC61 C5AR1 LOC100289230
KCTD18 NLN GEMIN2 ZFPM1 PPFIBP1 AL035701.1 AC004156.1 ANXA2R POMP FLOT2 SH3BGRL3 SDAD1P1 PET117 RAD51 GDF5 CAGE1 CNPY4 OOEP ZBTB37 BBS4 NEK5 ZFAND3 MAEA WIPF1 ITGA6
ZWINT MBOAT7 DBH LINC02202 FBXL16 CRELD1 HES6 ZFAND3-DT MIR3927 CCDC34 TTLL4 BAZ1A SDF2L1 CLK4 DYRK1A OSCP1 CHML CYB5R1 AKIRIN1 OGT STC2 PHF21B TRIO ENSG00000283138 RFC2
POLD2 IL2RA ZBTB42 PAIP2B NFU1 ABCA15P LLGL1 HIF1A LINC02643 IKBKB-DT ANKRD39 ENSG00000176700 SNHG10 ENSG00000185041 LOC124904434 FAM86C1P FAM241A GID8 GIGYF2 CRLF2 AF111169.2 PACC1 SNX6 ENSG00000262481 EML2-AS1
ANAPC13 DBT BDNF-AS DDX10 MED16 SMAGP PPP2R1A EIF2B1 RPL17P41 BICRA ENTPD3-AS1 SBF2-AS1 IKBIP WDR45 WDR11 EBF1 DCAF17 PTCH1 SUSD1 CORO7-PAM16 C12orf57 LOC124904613 PIGO-AS1 DYRK1B RNA5SP21
VPS33B AP003472.2 MRPL36 ATP5MC3 NFKBID ARV1 SLC12A2 ATM CR559946.1 CDK5R1 CDIN1 CCDC88A AC080013.5 PARGP1 ANGEL2 AC074286.1 ARHGAP9 ZNF878 VPS72 JAGN1 POGK BSCL2 IRF2BP2 GNGT2 PRR7
DARS1 SLC4A5 CFAP52 MIR4795 AL591845.1 GTF3A TYMS HINFP LTB ARF5 AIFM1 IVD ATP6V0C LOC105370921 AC103952.1 TRIM28 YIPF2 SLC38A4-AS1 LINC01703 ARFRP1 ENSG00000181222 ZC3HC1 MRPL58 LOC101929698 RNU5B-1
ENSG00000224358 LYRM1 FZD2 NUDT17 CDNF ENSG00000267676 TJP2 PSRC1 DEF8 SLC27A1 ENSG00000254979 UBE2F PIGG TRNT1 ASIC1 GNPDA1 ENSG00000229539 FNIP1 OXA1L-DT WDR53 ENSG00000225745 FOXK2 MCPH1 SEPTIN11 NUP37
PIP4P1 ENSG00000234062 HIVEP1 IKBKB ENSG00000280850 LETM1 ZNF213 HTR2B DHCR24 CES2 TAX1BP1-AS1 DFFB RAB9A ZSWIM7 MGAT3 MBNL2 MEAK7 ZNF316 KBTBD11 DUSP22 PRKAR1A ENSG00000279119 PRKRIP1 DAB2IP GSDME
MYL12A NAA16 MT-ATP6 CHD1L PTGR1 AL138831.1 AC051619.6 C16orf95-DT EEF1AKMT1 DNASE2 PPP2R3A AP001372.1 LOC100419293 CRLF3 PRANCR ENSG00000269749 SIN3B SEC14L2 PRICKLE3 FRG1 PRELID3A CHAC2 LHX9 SLC24A4 AC127459.1
ZNF546 MADD RHOG MIR5696 ENSG00000244273 MARS2 LAMTOR3 ENSG00000245552 GLOD4 GATM HLA-DMA ENSG00000236514 RBP1 ENSG00000259867 BTBD9 C22orf23 UBXN4 CLIC1 RPL30 ZNF830 TMEM231 SMAP2 RNF186 GCDH BAX
FZD5 RPS6KA1 CPNE8 EIF4A2 AL109976.1 MIR3680-1 NRN1 TRMT10A AL590714.1 CHPT1 THRA NIN SNRPF-DT RPL34 NDUFAF3 CLP1 TIMMDC1 ZNF460 TMEM203 U2SURP-AS1 ANKRD63 ARID1A ST8SIA4 UBE2L6 TPM3P9
CBX3P2 CASP7 PARP11 MIR3678 CCDC112 KDM3A KPNA2 SCYL2P1 TLR9 CLEC4OP ENSG00000251148 EEF1AKMT3 SPOP LINC02593 KLF6 ZUP1 DZIP3 TKT PPP1R37 ASAH2B UBE2T AFF4-DT PACS1 TRAPPC12 LIPC
CAMK2G ALG1L9P GDI1 TSC22D1 PPP2R3B NAB2 ABRACL IRAG1-AS1 UNKL-AS1 G3BP1 LIMS1-AS1 CFAP99 RBSN IDH3B NOL12 ENSG00000258881 HDAC4 KDM5A LEF1-AS1 BLOC1S5 PBX2 ZNF550 VWA8 ARHGEF17 GPSM2
PTS PIP4P2 STX6 ULBP1 RHOT1 ETFA FAM219A ENSG00000279886 RBX1 SCMH1-DT ATG3 MED10 ACAA1 ENSG00000253695 SUFU RECQL5 ENSG00000260338 HEY1 RFC3 AHSA2P USPL1 VPS18 MYBBP1A UBE2Q2P1 ENSG00000235151
NCOA1 THAP1 METTL6 ALOX5AP ENSG00000174840 RHBDF2 Z99774.1 SLC16A13 ENSG00000227540 C19orf81 MIR4515 ZNF318 PANK3 EML3 UROS LUCAT1 RPS10 NMB PRPF40B ASCC2 NEK11 ENSG00000262810 CLCC1 PLA2G1B ENGASE
KDM2B MYDGF CDKN1B ENSG00000271855 JAM3 LOC101929566 MTATP6P1 BAG3 POMGNT1 ZNF592 TIPRL ENSG00000256407 TMEM80 AL158071.4 ENSG00000261029 CHTF18 SLC35E3 PIP4K2C ENSG00000213594 AC011498.1 COA7 ENSG00000141979 FTX ADGRG7 CCNL2
ZNF747-DT CYTH3 TAB1 GHET1 PRELID3BP5 BMP2K SLC22A20P CD59 GFOD2 BRPF1 RNF43 SLC25A33 ENSG00000257343 ENSG00000236153 RIMKLB APOBEC3C SPPL3 MSRB2 ACSL4 CDKAL1 DDRGK1 SMARCAD1-DT ABCE1 NOP56 MAP2K2
USP28 FBL GSDMA CPSF6 CRYGS PARVG FAM50A NUP85 POLR2C ENSG00000232725 FAM135A AC001226.1 SOX2-OT IER5L CNEP1R1 GSTO1 PRCC WDFY3 PTPRS CBY1 PSMB5 RRP1 ZNF669 RNF185 TBX21
COX16 ENSG00000260565 TBC1D23 AREL1 CDC20 CCP110 USP18 SLC35A2 HSPA1B APOL3 SKIC8 KIF2C PSMG4 RPS15A ENSG00000239944 TRPC6P1 MTCO2P12 ETNK1-DT LINC01163 GCAT DHRS12 PPP1R16B TECPR1 BST2 DYRK3-AS1
JUP NBEA LNC-LBCS ZNF341-AS1 TRAPPC4 SAC3D1 FOSL2 TMEM69 ETV4 ENSG00000278144 STUB1-DT LINC02363 LINC00933 ATG14 FRMD5 CFAP61 EGLN3 FGL2 BSN CABLES1 ARHGAP26 ENSG00000272104 NTAN1 PCSK6-AS1 GUCD1
CDC45 ENSG00000279865 FBXO30 ENSG00000226389 WWOX SPIN4 CIB2 TMPPE DCUN1D1 LOC105370103 ADAMTS7P4 RNF113A BROX SEMA3B THAP3 SLC38A2 ENSG00000249572 ZFAND2B BOP1 ANKRD34A MGST3 DBNL RBAK-RBAKDN NYAP1 ENSG00000260000
DYNC1LI2-DT ZNF696 TRIM25 AC093503.2 ENSG00000223473 MTRES1 PGBD4 LIG1 BSDC1 DNAJC5 ZNF598 NLRP1 METTL21A TMEM91 TFE3 NKX2-2 MTERF2 METTL25 H1-4 TM4SF5 RALGDS C1orf50 WDR41 GIMAP7 ZNF579
VPS37D RPL17 TAF15 ENSG00000249898 NUP54 TMEM243 ENSG00000270149 GOLPH3 FMR1-AS1 SUCLA2 RHPN1-AS1 PHB2 TACO1 MYPOP VWA1 STAG2 IQCH HSD52 ZNF709 H3P11 ADAP1 NDC80 ENSG00000260156 LOC100507053 BRMS1
RCSD1 AC073263.2 RPS15AP29 WDFY4 TCAF1 AC013565.3 MITD1 SEPTIN7 PAXIP1-DT RELB LYRM2 SAMD9 ACSS2 RPL26 CHST13 LPGAT1 SMAD1 SLIRP CHD7 IGSF11 INO80B-WBP1 LINC01229 IRX5 AC099681.2 PIDD1
EFHB ENSG00000159239 UBR7 CAMK4 METTL14-DT IPO9 LNCATV YY1 UTP14A AK3 MTOR PRR3 ENSG00000255339 ENSG00000151327 KIF5B PRKACA GEM HDGFL2 PTPN1 NDUFB3 FSCN1 RPRD2 SLC22A5 WFS1 TBC1D31
TNKS2-DT PCED1B-AS1 NME9 PPP1R14B-AS1 ELN-AS1 NELFA EIF4G3 DUS2 AC009560.1 ATP6AP1-DT KLHL11 CRYL1 TMEM138 LTBP3 C1orf174 MTR ARHGAP31 ZFAND5 AC100871.2 MTG1 MOSPD1 SNHG29 GMPS STIP1 MTFMT
ENSG00000254791 RBL2 SPTB PIGX LOC124902280 KRT77 ENSG00000258017 LGALS9 GNAT2 ZNF517 AL023881.1 AK7 HS1BP3 CFAP418 ELOVL2-AS1 DNTTIP2 BCL2L13 GOLPH3L AGAP2 SNX30-DT ENSG00000228236 AL359878.1 KIF16B COX14 OGDH
ZNF326 IRF1 STMN1 GMPR2 RNF121 PSMD11 DDX19A YTHDC1 RAB22A SNRPA1-DT TMEM234 TRMT5 UNC13D TRPT1 ENSG00000267750 LINC02285 RNF166 DNAAF3 ARFGAP2 AC103843.1 ENDOG ANKRD46 HNRNPR ENSG00000256100 RNPC3
ZNRF2 CFAP210 ZFAND4 LINC00539 EXOSC1 CRTC1 TCP1 CLPTM1 SRP14 SCML4 YDJC HYAL2 ENSG00000148362 EHF FBXO24 NR2F6 NPM3 SPPL2B PATL2 PAFAH1B2 LIG3 UMAD1 GATA2 CSTF3 SYNGAP1
CFAP20DC PEX19 POU3F2 CLCN3 NUDT9 NEDD8-MDP1 IGLL1 ANAPC5 GPALPP1 ITPKB-IT1 SLC25A29 NQO2-AS1 TNPO3 ITPR3 ENSG00000260874 SH2D2A NDUFS8 MACIR ACY1 FAM222B FAM216A TTLL12 TOP2B TLNRD1 MMGT1
MAGED1 FBXL19 ECI2 DMTF1-AS1 THADA NSMCE1 SNRNP70 Metazoa_SRP ERCC4 APIP CCNH ECI2-DT THOC5 AC092944.1 AC010654.1 PCGF3 RBBP8 SRSF6 GRID2IP PLEKHG6 ARL6IP5 SP100 NTN1 DDX54 ENSG00000253618
ITPR1 SLC50A1 BTG3 ENSG00000220804 BAZ2A SCO1 AC010333.3 CEBPZ ENSG00000237836 IL5 FH IDH3A KATNIP BRD9 ENSG00000214121 ENSG00000119812 ENSG00000257252 PECR FRAS1 CD3E DNAJC25 GNRHR2 LRRC8A YIPF7 ENSG00000276991
TRBV7-3 CYB561D1 AC064805.1 ENSG00000229559 AGL AC026458.2 HABP4 NGLY1 AL353801.3 ASCC3 CHMP2B PRAME ENSG00000272525 AC073050.1 AC106028.2 PROSER2 PANK1 TRPA1 NUP58 FER ZNF594 HSD17B11 PPP6R3 RANGRF ENSG00000271335
LEO1 ACBD3 ENSG00000239453 ROBO1 ATP2A3 GLG1 TMEM170A ADAMTS12 SLC6A8 CMAHP USP34-DT ENSG00000238123 SLC31A1 MATCAP2 EMC4 RASL10B HMGN2 SFT2D3 ENSG00000246596 CCNA2 TK2 GPR68 MRPL42 SAFB2 DOLPP1
ENSG00000258620 IGFBP3 SPATA2L PTPRU SEMA6C ENSG00000259273 IPO11 FAS MANF AC243960.1 FAM193A SLC61A1 ALDH4A1 POLM LDAH ZP1 LZTS1 XRCC1 STMP1 GPRIN1 ZNF680 BBS9 RN7SL838P RCOR1 MRPS35
LINC00861 RPS18 PARP4 MZT2A FLI1 FGFR2 RNF146 BASP1 TTC4 SNORD42B MND1 NOL7 ENSG00000257155 CYB561D2 PALB2 PTK6 IRX3 PALS1 SREBF1 BORA ARFIP1 ENSG00000218018 TMEM217 ZNF674 FAM162A
POLG APPL2 DSE SPSB1 SYMPK AC121338.2 SAP30 PPFIA3 SMG7 TRABD-AS1 NSA2 WDR37 ANKRD26 DDI2 SOD2 YIF1B USP38 CRNKL1 STARD6 XXYLT1 EVL ENSG00000256500 ZKSCAN3 KIF9 AC020765.2
SOBP ATP2B1 MOK STX10 MTPAP LOC101927344 ZNF480 GNPTG KIF2A SPACA5 LRRC34 NAPRT TSEN34 DHX16 ZNF449 COPB2-DT MMS19 AC008764.7 NQO2 RWDD1 SUMO1 SYTL3 STAT2 C10orf88 CACNB3
PTTG1 OOEP-AS1 CASZ1 UBE2D2 PACRGL EEF2 TP53INP2 ACIN1 LDLR GUSBP1 ENSG00000267375 QTRT1 STXBP4 ZFYVE28 TEN1 CELSR2 RUFY4 NAT9 ARRDC3-AS1 PIK3CA KIF23-AS1 ZFP36L1 KIAA0825 CKLF-CMTM1 RAB3IP-DT
MIR599 ZNF165 ENSG00000258376 ENSG00000259354 LENG8 WDFY2 AL353771.1 HERPUD1 VPS26B LOC105372430 AL157392.3 LINC00967 ENSG00000270344 ABTB2 LINC01398 UFSP1 TMEM38A ACE EIF4A3 EIF3I ZMYND11 ITGB1-DT CHD6 GRSF1 SCAI
LINC02609 TBC1D10C ZNF331 AL162412.1 FRMPD4 WARS2 PES1 SAMD15 ENSG00000244036 DPF3 BTBD10P1 NSMCE3 FOXP4 NCBP2AS2 MYRIP YWHAH LPXN SPCS2 NMNAT1 ZNF414 SYCE3 PPIP5K2 LPP RN7SL346P CBLL1-AS1
HDAC6 CUL7 PLSCR2 RCBTB1 KHDRBS3 ENSG00000235214 EME1 AP3D1 SCYL3 ATR TREML2 CFAP276 LRRC36 HADHB ENSG00000216331 FKBP5 INAFM1 TAX1BP3 SPP1 TM4SF19-AS1 ANKRD28 PILRA AC114956.3 SPDYC SELENOOLP
RNU6-1276P GSK3B-DT ALKBH5 AP001437.1 GCSAM ITM2BP1 MIR3928 CFAP73 TRBJ1-1 DCTN3 PIGQ ZSCAN20 RGP1 MFSD12 ENSG00000214106 ASPDH KANSL1L IFT56 ENSG00000237945 UGDH-AS1 ZNF292 PSMD13 PPIL4 RO60 ZNF638
DBR1 ZKSCAN4 ENSG00000260342 SEC14L1 TOMM40L SKIC3 FAM161A FKBP1B ATP6V1H IFT81 WWP1-AS1 LSM6 TRBD1 MYH9-DT CHAF1A CCDC186 EXOSC5 TUBA1B SETD1B WEE2-AS1 TMBIM1 OVCA2 PSD MAN2B1 STX5
AL034548.1 NDE1 RPL19 GORAB-AS1 GIMAP1-GIMAP5 ADM2 ZNF32 ENSG00000259709 NFE2L3 PIH1D2 TBC1D8-AS1 SLC25A51 ZNF23 TTF2 SALL2 AC064836.3 TMEM107 FDX2 HEXIM1 STAMBPL1 ENSG00000279212 SNX13 ENSG00000254732 RANBP1 FAM228B
LUC7L3 AL356441.1 UBAC1 PDP1 MPHOSPH8 STATH RC3H1-DT INTS6L C19orf53 VAPA DPYD ACO2 ABCF2 CCDC97 PIGV ATP5F1D LAMTOR5-AS1 ENSG00000267764 YBX1 NACC1 AL121760.1 RNA5SP283 MPHOSPH9 RNA5SP146 BUB1B
ENSG00000258633 SF3A1 PAPOLG SERPINE1 MAFB PFKFB2 FDXACB1 ZNF571 NORAD TTC7A ENSG00000268744 PVT1 LOC100507250 ACTG1 FRMD8 TFG ZNF354B CCDC88C-DT TM9SF3 ENSG00000237947 PTGFRN HSBP1 ZBED5 TPRG1 ALMS1
TULP4 XAF1 HAUS1 MRFAP1L2 AL445471.2 PAN2 RPL8 GNPTAB SLX4 MX2 IBA57-DT PRKCZ RAD23A PRX RN7SK CKS2 ZNF740 MIGA2 PSMD7 MSH3 ENSG00000258440 BMI1 TRIM33 LAIR2 XPNPEP3
LDLRAP1 ZSCAN2 ENSG00000164053 TTC7B GAB2 BTG1 ZSCAN31 PLEKHA7 RMND5A TOPBP1 TRBV6-4 VIRMA ENSG00000259522 ATL1 FAM168A DHX8 MLF1 LRRFIP2 WDR5B-DT MCEE RPS8 GPR171 ZCRB1 ABCC1 TRAF3IP2-AS1
TALDO1 BNIP3P11 ZNF780A AC012676.3 AFG3L2 MYNN AC009630.2 PPRC1 SMPD3 RDX STIM2 SNHG12 IMP4 AMIGO3 RAB21 RPL28 ABCD4 ZNF510 PIP5K1A CMC2 TSEN2 RPIA ATP11C EPM2A-DT SHC4
STX8 LIPA PMAIP1 KAT6A ZNF232 AC012181.2 ESR2 TRIM11 TNIP1 AL513320.1 MAPKAPK5-AS1 EAF2 NUP50-DT SMIM7 TTF1 RNF139-DT PCGF3-AS1 ENSG00000267140 HERC4 MAP2K3 RN7SL172P ENSG00000279049 HIBADH NPM1P40 TRAFD1
RPS17P6 MYH9 MFNG DTD1 SNTG2 ACP6 SPTY2D1 ENTREP3 TEX14 KDM8 DNAJA2 PIGM CHKB-DT TRAPPC10 APLP2 PARK7 FBXL8 TBCK DNAJC27-AS1 C6orf136 CDK2 WDR77 SS18 CYB5R5 SLC68A1
PSEN1 CREG1 PTCD2 SLC7A6OS IARS2 HMMR NFKBIZ TBK1 ENSG00000271741 ENSG00000259943 SNRPB FARS2-AS2 ZCCHC10 LAPTM4B MIR3202-2 AP005482.2 TAP2 SNAI1 IER3IP1 MSH5 DDIT4 AC011491.3 THUMPD1 ELAVL1 PSPC1
ITFG1 LYST SOCS2 RPL26L1 HEATR5A-DT DISC1 MIMS1 CCNB2 TMX1 TFCP2 SAP30L-AS1 SLC25A19 GEMIN6 CD7 CISD2 LAYN SEC24C PINLYP SLC4A8-AS1 HGD ELOC LRRC74B LINC01962 DPP10-AS1 SELENOF
ATAD2 RPL23AP5 ENSG00000230310 EGR1 TBC1D15 POR FAM13A DHTKD1 SMDT1 FAM76B ENSG00000267395 CPLX1 C3orf86P AKIRIN2 DYNLRB1 PIF1 ANXA1 TAOK1 TRMT1 CELF2 ITSN1 MTG2 TRIM4 PPP4R3B AGBL5
INPP4A ADO RCL1 SFXN5 ZNF563 AMACR XYLT2 SPTLC2 ZNF609 CACTIN GGA3 PITPNM2 XPC NPAS2 PAQR3 ZDHHC12 TPM3 TRAPPC3 WBP1 UMPS PLEKHM2 ITPR2 AD000671.3 CCDC121 ALG1
PSMA6 SKIDA1 ZNF491 AGK ENSG00000280356 RAP1GAP METTL16 AC090607.5 ENSG00000279666 ARRDC4 ST3GAL1 SNX8 CLDN6 MEX3C ENSG00000233975 CKAP2-DT ENSG00000280987 PKIA RNF13 CCNT1 WRAP73 ENPP3 XIRP2 LOC105373346 GNAS-AS1
CCDC3 BAP1 PMF1 LAMA3 MATN1 TCF25 COP1 TBC1D1 IFI27L1 NPM2 RBM4 MRPS28 TSLIG2 DAND5 PPM1F VPS4A C6orf47 ZKSCAN8 PHYH ARPP21 STAG1-DT R3HCC1L RNF44 MAFTRR NHEJ1
R3HDM1 MTCP1 IFT22 ITGA9-AS1 ANKRD52 TET2 HIRA CCDC51 LINC02611 VTA1 SBK1 MAML1 SNHG32 ENSG00000255104 YARS1 ARFGAP3 PEAK1 TRIM32 NCOR2 FAM184A PMS2P4 ADRM1 LOC391713 OXSR1 SHC1
BOLA1 MRPL47 MED12 AGBL5-AS1 VCPIP1 ZNF655 MARK2 AC103724.3 AL034428.1 ISOC1 AL035420.1 DDX39B-AS1 ELOVL2 ZNF175 KRAS MIR4710 ARHGAP29 PUSL1 BCAN LMTK3 EPCIP-AS1 HAX1 ZYG11B GNG7 ITPKA
LARP1B DPP7 EIF3L CCDC82 PDP2 RCBTB2 AL161729.2 IL1RAP ENSG00000253653 SYNJ2 WDR43 ARID1B RFC4 TTC31 PRRC2C CBR4 TOMM5 PRP4K TUBA4A ENSG00000272459 COMMD3 ENSG00000266950 LARP7 FECH ARL1
TMEM11-DT TPT1 WDR19 KLHL42 ENSG00000201533 ARIH1 ZNF3 SPECC1L FSTL3 AC079336.1 SNX4 SLC40A1 BPHL CCDC181 LARP1 NBPF1 C12orf43 RPS6KA2 ENSG00000228265 FASTKD5 ARAP1 TSPAN17 LINC01679 ZNF83 WDR83OS
LEF1 MIR942 UTRN TDRD3 MMAB MBD2 TXNDC15 CCSER1 RBIS LMAN2 KMT2C APTR TBILA PSMF1 SOCS7 HHIP WDR25 BFAR AL360012.1 EML5 LOC101927702 E2F8 ANKRD13A TRAPPC11 LOC101929609
PI4K2B EPB41L5 MRPS12 ABLIM2 STAM-DT CIBAR1-DT C17orf75 PI4K2A LOC124904695 PPM1A GARNL3 SYT7 CEP57L1 PTP4A1 TSPAN32 H2AC14 ACTMAP ZMPSTE24 LCT-AS1 ENSG00000225039 TSFM ITCH ENSG00000258072 DPY19L2P2 COTL1
FHOD1 WDR4 CLDN12 ACER3 CHAC1 RTCB GUSB ENSG00000272734 SLX4IP MAST4 INTS4 CDPF1 LINC01409 MARCHF10 TADA3 BCKDHB ABTB1 SMPD2 MUL1 ENSG00000250330 AGO1 ITPK1 PHLDB3 PRLR NBR1
DENND5A SP140L ENSG00000249240 USP9X TRIM56 FA2H PBXIP1 PNMA2 CLIC3 FCGRT AC015849.2 PHLDA3 ENSG00000187534 ENSG00000251604 U2AF2 CDC37L1-DT TRIM14 KDM5B AP000757.2 PEX6 LIAS NPHP4 PLXNB1 MINCR SENP7
NDUFS6 B4GAT1-DT ENSG00000225850 CDKN3 MTND5P11 LRRC8D C9orf43 ENSG00000214145 LINC00471 ENSG00000264772 AC022146.2 ZNF446 ENSG00000228175 P3H1 ANKRD23 DMGDH PHF10 FAM217B MRPL43 ENSG00000273299 DNM1L ADPRM SNUPN BRD8 PCOLCE
ZBTB49 SLC38A8 CDC6 PDSS1 NDUFA11 PIAS3 MELTF LSM8 MLEC MIR4716 DLEC1 CPA3 CLUHP3 ADAT2 USP4 ENSG00000239969 PPP1R12B BEGAIN ANKMY2 LOC124904795 NSD2 CDH24 PKD2 DPY19L1 NCAPH2
WFDC3 MYBL2 PLCB2 GTPBP4 MRPS30-DT PTER NABP1 TBC1D20 LILRP2 LAPTM5 SNORD118 LIMK2 EME2 DUSP10 ECRG4 AC007250.1 AP2M1 GPS1 STXBP3 NUDC PLA2G6 ENSG00000226756 LINC01619 WDR44 ARHGAP19
RHOV HS3ST2 DGLUCY FCHO1 ENSG00000133961 HIBCH LETMD1 UBE3D MALT1 CBLL1 DOCK10 PDXDC1 PC ENSG00000259404 TLR1 MBLAC2 GS1-24F4.2 LOC101927018 RBM12 ARNT2 HEATR5A RPF2 CFAP70 BX323046.1 NEDD9
ADPGK SRP9 YOD1 PTRH1 FAM114A2 SNRK ANK2 IL2RB AC126768.1 SMIM15 USP25 ADA ENSG00000203307 TMEM205 UBTF JMJD6 PRSS2 ZNF425 AMOT BET1 AC134043.2 TRIM45 ENSG00000258924 LRRC23 STRBP
PELI1 CARHSP1-DT ENSG00000240761 AL392086.1 S100Z ARL6IP1 LARP4B-DT ENSG00000269388 ACAD10 DPF1 SDE2 MED20 RPL5 NFE2L2 ENSG00000279879 TOMM6 AC008608.2 SERF2 ZSCAN5A-AS1 UTS2B GIPR AL138895.1 PRKCE CHRNB1 AC027031.2
BTN3A2 CYB561 ZNF706 AKAP9 GTF2F2 MARK3 BLTP3A CYFIP2 MFN2 RABGAP1L ENSG00000282682 RORA MLH1 ENSG00000256742 CTBP1-DT ENSG00000275069 ENSG00000229228 ZNF518B CD6 AC027644.3 LOC101929270 PCF11 ITGAE PARP3 AIG1
CDYL AL354726.1 LINC01072 SIRPB3P LOC107985532 INTS13 DEPTOR ZNF596 CCAR1 ENSG00000233483 MC5R HMGB2 ENSG00000264538 ENSG00000214826 COG5 KNTC1 ENSG00000268858 IMMP2L SULT6B1 ENSG00000251569 MINPP1 ORAI1 TRMO CCDC69 SPAG6
ENSG00000246263 SEC22B ENSG00000272195 GABRB3 DGUOK ZBTB44 MAP3K3 FAM3C AL627171.1 RAB18 CYP46A1 CFDP1 CHMP2A ENSG00000237263 CUL5 IFIH1 NOM1 LOC102723324 NTRK1 MARCHF6-DT TIMP2 RMND5B GPRC5B CNIH3 CLN5
ENSG00000247324 ENSG00000260007 USP8 DPP8 USP2-AS1 COA8 SPATA13-AS1 KLHL24 AGBL2 ITFG2 AFG3L1P DCLRE1B AL035420.3 MICOS13 TAPT1-AS1 RFXAP UBL5 HDIP1 MT-CO1 AC083843.2 ENSG00000248278 ENSG00000111671 SAXO6 RNU7-55P SF3A2
TAF11 C1QL1 PRPF18 P2RX5 HK2 ENSG00000215067 ENSG00000272277 ENSG00000215483 HSD17B1-AS1 TTLL5 AL009181.1 SNX16 AC012501.2 ASF1A PDCD5 MT-ATP8 NIT2 LRRFIP1 CD34 ZNF431 DAP-DT HINT3 KDSR-DT SLC39A4 ENSG00000269145
PNKP KLHL6 LGALS9C ENSG00000272068 WDFY1 IL18RAP CHTF8 PARP8 WDR83 AC130371.1 C8orf33 PRKCB RGS18 ENSG00000202360 CLNS1A CACNA1H RAP1GDS1 ZNF136 METTL2A GALNT7-DT MRPL35 CHPF2 RN7SKP114 PIGH FAM32A
ENSG00000259316 MIR6813 CBFA2T3 IL16 TMEM14B DIPK1B TWSG1 TLK1 MIR9-1HG IGSF8 SNX29 OLA1 DNAH7 AC023790.2 ECT2 SNORA57 MIR4513 NLE1 IQCK ZNF419 ENSG00000233639 TPI1P2 ASAP2 DBI TMSB15B
EIF6 MT1X MAPT PAWR GEN1 SCAF1 PCNX4 RBM12B-DT AC007601.2 LGALS1 ELK4 ADAT1 DOT1L RAB4B RABEPK DRG2 SLC34A2 PNPLA8 REV3L RPS15AP1 RBM33-DT SAMSN1 COG1 WSB2 LINC02901
DHRS11 DALRD3 BNIP2 SUZ12 RFXANK AC079171.1 AOX2P TMEM62 DNAJC21 ZNF584 EIF4G1 ENSG00000231424 AC067930.1 ENSG00000248101 BLOC1S1 CD63-AS1 SDHAF4 CCHCR1 CAPN10 ZC3H8 SET AC034102.6 TMCO2 ZNF148 GABPB2
ENSG00000272969 ENSG00000256632 MRPS25 WDR24 SLC39A1 DYNC1I2 ALKBH8 ENSG00000251537 CYTH2 TTLL11-IT1 LINC00240 GYPC CFAP68 LAGE3 LINC02846 ENSG00000273084 OTUD7A PIERCE1 SMIM14 SCAND1 CBX6 AACS SLC7A11 EIF4E TRUB1
